Organism: Homo sapiens
Source: Harmonizome dataset Pathway Commons Protein-Protein Interactions
Set type: interacting protein
Association: protein-protein associations from low-throughput or high-throughput protein-protein interaction data
Measurement: association by data aggregation

Genes (7):
ABL2, CASS4, CD84, PECAM1, PTPN11, PTPN18, PTPN6

Gene set: C6orf25
chromosome 6 open reading frame 25. This gene is a member of the immunoglobulin (Ig) superfamily and is located in the major histocompatibility complex (MHC) class III region. The protein encoded by this gene is a glycosylated, plasma membrane-bound cell surface receptor, but soluble isoforms encoded by some transcript variants have been found in the endoplasmic reticulum and Golgi before being secreted. Multiple transcript variants encoding different isoforms have been found for this gene. [provided by RefSeq, Jul 2008] (NCBI Entrez Gene Database, 80739)
Link: http://www.ncbi.nlm.nih.gov/gene/80739
